increased urine ammonia level
Mus musculus, Mouse Genome Informatics, Mammalian Phenotype annotations of single-gene genotypes

a greater amount of ammonia in the urine compared to the normal state

Identifier: MP:0011735
Synonyms: increased ammonium excretion
Parent terms: is a abnormal urine ammonia level

Genes whose perturbation gives this phenotype (3):
- Gpr4 (G protein-coupled receptor 4): Gpr4<tm1Mglg>/Gpr4<tm1Mglg> PMID:26068853
- Slc26a4 (solute carrier family 26, member 4): Slc26a4<tm1Sole>/Slc26a4<tm1Sole> PMID:20375274
- Umod (uromodulin): Umod<tm1Xrw>/Umod<tm1Xrw> PMID:20591941
